biperiden
Homo sapiens, DrugCentral

Targets (6):
- CHRM1 (cholinergic receptor muscarinic 1): antagonist; mechanism of action; pKd 9.32; gpcr
- CHRM2 (cholinergic receptor muscarinic 2): antagonist; pKd 8.2; gpcr
- CHRM3 (cholinergic receptor muscarinic 3): antagonist; pKd 8.41; gpcr
- CHRM4 (cholinergic receptor muscarinic 4): antagonist; pKd 8.62; gpcr
- CHRM5 (cholinergic receptor muscarinic 5): pKi 8.201; gpcr
- CHRNA2 (cholinergic receptor nicotinic alpha 2 subunit): ion channel
